# autosomal recessive intellectual developmental disorder 61

Organism: Mus musculus
Source: Alliance of Genome Resources disease annotations
Evidence codes: IEA electronic annotation

An autosomal recessive intellectual developmental disorder that has material basis in homozygous mutation in the RUN and SH3 domain containing 2 gene (RUSC2) on chromosome 9p13.

Associated genes (1):
- Rusc2 (RUN and SH3 domain containing 2): implicated via orthology, IEA based on RUSC2 (Hsa)

Identifier: DOID:0080239
Synonyms: Alwadei syndrome; autosomal recessive mental retardation 61; INTELLECTUAL DISABILITY, AUTOSOMAL RECESSIVE 61; MRT61
Parent terms: is a autosomal recessive intellectual developmental disorder
